Behcet Syndrome
Homo sapiens, Harmonizome dataset CTD Gene-Disease Associations

A vasculitis that is characterized by an autoimmune mediated inflammation of the blood vessels throughout the body leading to ulcerations on the mouth and sometimes the genitals, notorious for causing hypopyon uveitis. (Human Disease Ontology, DOID_13241)

Link: http://ctdbase.org/detail.go?type=disease&acc=MESH:D001528
Set type: disease
Association: gene-disease associations by manual literature curation
Measurement: association by literature curation

Genes (20):
ITGAL CCR1 KLRC4 SERPINE1 CAT CXCL8 APOA1 ICAM1 ERAP1 PSORS1C1 HLA-B ITGB2 STAT4 IL10 APOB MUCL1 ABCB1 LTF IL4 TNF
